# PMC3091668__F4

Organism: Homo sapiens
Source: Harmonizome dataset PFOCR Pathway Figure Associations 2024
Set type: pathway
Association: protein-pathway associations extracted from figures in published literature
Measurement: association by literature curation

Putative TLR signal pathway (Pathway Figure Optical Character Recognition, )

Genes (19):
TBK1 TRAF3 IRAK1 TLR8 TRAF6 MYD88 MAVS TLR7 SIGIRR IRF7 TLR3 TOLLIP TAB2 TLR1 TLR4 TIRAP IRF3 BTK TAB1

Study: PMC3091668
Link: https://pfocr.wikipathways.org/figures/PMC3091668__F4.html
